# GOBP_VACUOLE_FUSION

Organism: Mus musculus
Source: MSigDB 2026.2.Mm, GO biological process

vacuole fusion

Members (15):
Ykt6 Chmp1b2 Chmp2a Chmp1a Chmp6 Vps16 Chmp7 Chmp2b Chmp4c Vps39 Hid1 Chmp5 Chmp4b Chmp3 Chmp1b

Exact source: GO:0097576
